Organism: Danio rerio
Source: Gene Ontology annotations
Aspect: molecular function
Evidence codes: IBA biological aspect of ancestor; IEA electronic annotation

Genes annotated directly (3):
- p3h2 (prolyl 3-hydroxylase 2): enables, IEA; IBA
- p3h1 (prolyl 3-hydroxylase 1): enables, IEA; IBA
- p3h3 (prolyl 3-hydroxylase 3): enables, IEA

GO term: procollagen-proline 3-dioxygenase activity
Catalysis of the reaction: procollagen L-proline + 2-oxoglutarate + O2 = procollagen trans-3-hydroxy-L-proline + succinate + CO2.
Identifier: GO:0019797
Parent terms: is a procollagen-proline dioxygenase activity; is a peptidyl-proline 3-dioxygenase activity
